GAD Gene-Disease Associations
Organism: Homo sapiens
Source: Harmonizome
Gene-disease associations curated from genetic association studies

hyperhomocysteinemia; inflammatory bowel disease, nos; inflammatory bowel diseases; thrombophilia: MTHFR
  disease cluster belonging to disease group metabolic (Genetic Association Database)
activated protein c resistance: F5
  Poor anticoagulant response to activated protein C. A plasma is termed 'APC resistant' when the addition of exogenous APC fails to prolong its clotting time in an activated partial thromboplastin time assay. (Human Phenotype Ontology, HP_0012175)
mouth, edentulous; tooth loss: APOE
  disease cluster belonging to disease group unknown (Genetic Association Database)
diabetes mellitus type ii; diabetes mellitus, type 2; obesity: ADIPOQ, LPIN1, PPARG
  disease cluster belonging to disease group metabolic (Genetic Association Database)
inflammation; venous thromboembolism: IL13, IL1A, IL4, IL6
  disease cluster belonging to disease group unknown (Genetic Association Database)
phenytoin metabolism: CYP2C9
  disease cluster belonging to disease group pharmacogenomic (Genetic Association Database)
crohn disease; inflammatory bowel diseases: TNFSF15
  disease cluster belonging to disease group immune (Genetic Association Database)
alcohol abuse; blood pressure, arterial: DRD4
  disease cluster belonging to disease group chemdependency (Genetic Association Database)
diabetes, type 2; liver disease, chronic; hemochromatosis: HFE, HJV
  disease cluster belonging to disease group metabolic (Genetic Association Database)
carcinoma; urinary bladder neoplasms: APC, MPO, SULT1A1
  disease cluster belonging to disease group cancer (Genetic Association Database)
edema; purpura, schoenlein-henoch: MEFV
  disease cluster belonging to disease group unknown (Genetic Association Database)
aortic atherosclerosis in diabetes mellitus: ACE
  disease cluster belonging to disease group other (Genetic Association Database)
alzheimer's disease; vascular dementia: APOE
  disease cluster belonging to disease group neurological (Genetic Association Database)
fetal growth retardation;: IGF1, IGFBP3
  slow or limited development during the fetal period (sensu Mus: from E14 through birth) (Mammalian Phenotype Ontology, MP_0004201)
hpv infection and cervical disease: TP53
  disease cluster belonging to disease group infection (Genetic Association Database)
activated factor xii levels: F12
  disease cluster belonging to disease group other (Genetic Association Database)
pregnancy complications, hematologic; thrombosis: F2, F5
  disease cluster belonging to disease group reproduction (Genetic Association Database)
cardiomyopathy, hypertrophic; hypertrophy, left ventricular: ACE2, AR, CYP19A1, ESR1, ESR2, MEF2A
  disease cluster belonging to disease group cardiovascular (Genetic Association Database)
anemia, sickle cell; peripheral vascular diseases; sickle cell anemia: F2, F5, MTHFR
  disease cluster belonging to disease group hematological (Genetic Association Database)
congenital heart defects; heart defects, congenital; obesity: BHMT, MTHFR, TCN2
  disease cluster belonging to disease group metabolic (Genetic Association Database)
tobacco consumption: CYP1A1, GSTM1, GSTP1, GSTT1, NAT2
  disease cluster belonging to disease group chemdependency (Genetic Association Database)
susceptibility to hiv-1: SLC11A1
  disease cluster belonging to disease group infection (Genetic Association Database)
albuminuria; diabetic nephropathies; glomerulosclerosis, focal segmental: NPHS2
  disease cluster belonging to disease group unknown (Genetic Association Database)
myeloproliferative disorders; polycythemia vera; thrombocythemia, essential; thrombocythemia, hemorrhagic: JAK2, MPL
  disease cluster belonging to disease group unknown (Genetic Association Database)
elevated apo b levels: APOB
  disease cluster belonging to disease group other (Genetic Association Database)
hypersensitivity; spondylarthropathies: HLA-B
  disease cluster belonging to disease group immune (Genetic Association Database)
thrombocytopenic purpura, idiopathic: FCGR2A, FCGR2B, FCGR3A
  disease cluster belonging to disease group hematological (Genetic Association Database)
bronchodilator response: ARG1
  disease cluster belonging to disease group immune (Genetic Association Database)
body weight; insulin resistance; obesity; syndrome: IL6, PCSK1
  disease cluster belonging to disease group metabolic (Genetic Association Database)
alcohol-related disorders; carcinoma, squamous cell; head and neck neoplasms; squamous cell carcinoma; tobacco use disorder: CYP1A1, CYP2D6, GSTM1, GSTT1
  disease cluster belonging to disease group cancer (Genetic Association Database)
